PHLPP2 (Homo sapiens): relations recorded in curated interaction databases

PHLPP2 interacts with AKT1 (IntAct/DIP) [PMID 24670654]; AKTIP (BioGRID) [PMID 27512140]; CUL3 (BioGRID) [PMID 28859855]; DMWD (IntAct/BioGRID) [PMID 27880917]; DNAAF11 (IntAct/BioGRID) [PMID 28514442, 33961781]; EZR (IntAct/BioGRID) [PMID 19615732]; FANCI (BioGRID) [PMID 27097374]; FKBP5 (BioGRID) [PMID 28363942]; GRN (IntAct/BioGRID) [PMID 28330616]; HSPA4 (IntAct/BioGRID) [PMID 28330616]; HSPH1 (IntAct/BioGRID) [PMID 28330616]; MARCHF1 (BioGRID) [PMID 35122633]; NHERF1 (IntAct/BioGRID) [PMID 19615732, 21804599, 27880917]; NHERF2 (IntAct/BioGRID) [PMID 19615732, 27880917, 33961781]; PHLPP1 (IntAct/BioGRID) [PMID 19615732, 27880917]; PPP3CA (BioGRID) [PMID 20605778]; PRKCB (IntAct) [PMID 18162466]; PTEN (IntAct) [PMID 21804599]; RDX (IntAct/BioGRID) [PMID 19615732]; RPL3 (IntAct/BioGRID) [PMID 28330616]; RPS11 (IntAct/BioGRID) [PMID 28330616]; RPS6KB1 (IntAct) [PMID 21986499]; SNX27 (IntAct/BioGRID) [PMID 19615732, 27880917]; SUGT1 (IntAct/BioGRID) [PMID 27880917]; THEM4 (DIP) [PMID 24670654].
PHLPP2 interacts with TRIM46 (BioGRID) [PMID 35354796]; UBE2O (BioGRID) [PMID 36273042]; USP1 (IntAct/BioGRID) [PMID 19615732, 27463890, 27880917]; USP12 (IntAct/BioGRID) [PMID 19615732, 25216524, 27880917]; USP46 (IntAct/BioGRID) [PMID 19615732, 26186194, 27880917, 28514442, 33961781]; VAT1 (IntAct/BioGRID) [PMID 19615732, 27880917]; VIRMA (BioGRID) [PMID 29507755]; WDR20 (IntAct/BioGRID) [PMID 19615732, 25216524, 27880917, 33961781]; WDR48 (IntAct/BioGRID) [PMID 19615732, 25216524, 27463890, 27880917, 28330616].
PHLPP2 is in a complex with AKT1 (CORUM) [PMID 27097374]; FANCD2 (CORUM) [PMID 27097374]; FANCI (CORUM) [PMID 27097374]; PHLPP1 (CORUM) [PMID 27097374]; USP1 (CORUM) [PMID 27097374]; WDR48 (CORUM) [PMID 27097374].